Organism: Danio rerio
Source: Alliance of Genome Resources disease annotations
Evidence codes: IEA electronic annotation

Associated genes (1):
- snrpe (small nuclear ribonucleoprotein polypeptide E): implicated via orthology, IEA based on SNRPE (Hsa)

Disease: hypotrichosis 1
A hypotrichosis that has material basis in a autosomal dominant mutation of the APCDD1 gene on chromosome 18p11.22.
Identifier: DOID:0110698
Synonyms: APCDD1-RELATED CONDITION; hereditary generalized hypotrichosis simplex; hereditary generelized hypotrichosis simplex; hereditary hypotrichosis simplex; HHS; HTS
Parent terms: is a autosomal dominant disease; is a hypotrichosis
